Organism: Homo sapiens
Source: UniBind robust binding sites (part 2 of 4)
Method: ChIP-seq peaks with a well-placed motif match, within 1000 bases of a transcription start site; from most of the collection's experiments

Genes with a site, most supported first, continued:
AC012076.1, PDYN-AS1, ENSG00000274949, SMOX, RPS4XP2, LOC124900464, AL121757.2, SYNCRIPP1, HAO1, ENSG00000125899, AL121892.1, SEC23B, RIN2, AL121761.1, EIF4E2P1, KIZ, XRN2, AL117332.1, GZF1, ENSG00000274414, ID1, ENSG00000289875, POFUT1, PLAGL2, C20orf203,
RPL12P3, ENSG00000231034, ENSG00000228234, RN7SL116P, HNF4A-AS1, ZMYND8, NCOA3, DDX27, ZNFX1, ZFAS1, SNORD12C, ENSG00000274760, ENSG00000277830, LINC01271, ADNP, ENSG00000287886, CASS4, AL139349.1, ENSG00000289537, LIME1, ENSG00000273047, LINC00320, AP001442.1, NCSTNP1, ENSG00000232855,
HEMK2, AF096876.1, KRTAP22-1, RCAN1, RUNX1-AS1, ENSG00000214889, CBR3, LOC124900473, PDXK, ENSG00000289546, ENSG00000289448, PCBP3, FTCD-AS1, C21orf58, XKR3, ENSG00000234121, ENSG00000285045, TANGO2, LINC00896, RNY1P9, SERPIND1, SNAP29, PI4KA, IGLV3-22, IGLV3-16,
ENSG00000235689, CRYBB2P1, TPST2, AL050402.1, CHEK2, OSBP2, PISD, SNORA50B, ENSG00000281295, ENSG00000286592, HMGXB4, PVALB, Z82185.1, CYTH4, LOC124905119, RNU6-379P, AL035658.1, TCF20, FP325330.2, PANX2, CHL1-AS1, CCDC174, CAPN7, COL6A4P1, DPH3,
OXNAD1, UBE2E1, NGLY1, OXSM, ENSG00000199927, LOC124906377, RN7SL296P, UBP1, AC092053.6, AC092042.4, C3orf86P, KIAA1143, KIF15, PFKFB4, AC137630.2, GCSHP6, GNAI2, ENSG00000273356, ENSG00000280422, RNU6ATAC16P, SNORD19C, SNORD19B, ITIH4, AC097015.1, LINC02017,
ENSG00000240708, ARHGEF3, AC093418.1, ATXN7, PSMD6, PRICKLE2-AS1, AC114401.1, GABRR3, CLDND1, CLDND1-AS1, ST3GAL6, TFG, ABI3BP, CSP2, AC063944.3, HNRNPA1P17, ZBED2, BOC, CFAP44-AS1, ARHGAP31-AS1, GOLGB1, ENSG00000288868, ROPN1, 7SK, ENSG00000280042,
MCM2, TPRA1, ABTB1, RPN1, AC083906.3, NEK11, NPHP3, NPHP3-AS1, NPHP3-ACAD11, PCCB, STAG1, STAG1-DT, AC016252.1, PIK3CB, RBP1, AC010181.2, ZBTB38, ZIC1, LOC124909496, TM4SF18, RNF13, P2RY12, AC080013.4, RPL22L1, RN7SKP40,
KCNMB2, AC068308.1, KLHL24, EHHADH-AS1, CRYGS, LOC101929106, AC069213.1, RNF168, ATP5ME, MYL5, PCGF3-AS1, AL136360.2, PPP2R2C, CPEB2-DT, ENSG00000283219, CCKAR, ENSG00000286321, RPL21P45, AC108471.3, UBE2K, ATP10D, ENSG00000286294, AC027271.1, SRD5A3-AS1, TMEM165,
ENSG00000272969, AC108517.1, ENSG00000286664, UTP3, RN7SL218P, CCDC158, LOC101928893, OR7E94P, ENSG00000290776, HELQ, MRPS18C, PLAG1P1, MAPK10, RN7SKP244, TIGD2, RPL30P6, RNU6-34P, ENSG00000248510, ENSG00000248161, RNU6-635P, AC004063.1, EGF, PITX2, AC121154.1, AC078850.2,
LINC02511, RPS23P2, NOCT, HHIP-AS1, SLC10A7, ENSG00000288998, GATB, RNU6-1196P, FGG, ENSG00000280284, AC079349.1, FBXO8, CEP44, AC074194.1, AC107222.2, TRIP13, LOC124901168, ENSG00000249486, MARCHF6, MARCHF6-DT, ROPN1L, LINC02212, LINC02223, ENSG00000248766, ENSG00000249360,
ENSG00000250629, RPSAP38, AC008875.1, DHX29, CENPK, ENSG00000229666, HEXB, AC026414.1, RN7SKP34, RNA5SP187, LOC102724637, LINC01339, AC026780.1, ARSK, SKIC3, GLRX, AC008592.2, RNU4ATAC13P, ENSG00000248979, RN7SL174P, ENSG00000289054, LYRM7, ENSG00000235775, ENSG00000288758, AC005355.1,
SMAD5-AS1, ENSG00000274934, ENSG00000277524, SPATA24, VTRNA1-3, DIAPH1, AC005740.4, ENSG00000274721, ENSG00000277968, YIPF5, KCTD16, RBM27, RBM27-POU4F3, RNU6-732P, ATOX1, RPL36AP20, MFAP3, FAM114A2, THG1L, CLINT1, ENSG00000253456, ENSG00000118990, ENSG00000253213, ENSG00000288737, BNIP1,
ENSG00000253172, RNU6-226P, NHP2, ENSG00000289726, RUFY1, HMGB3P22, LOC102725231, MIR4645, ENSG00000230438, SERPINB9, ENSG00000271361, ENSG00000288612, ENSG00000217566, ENSG00000181355, AL139807.1, RNU6-263P, RNU6-801P, AL132775.1, CDKAL1, LINC02828, RIPOR2, H2AC6, H2BC4, ENSG00000291336, H2BC5,
ENSG00000289117, HMGN4, ABT1, H4C12, ZKSCAN8P2, ENSG00000289467, ENSG00000290051, ZKSCAN3, SCAND3, SCAND3-AS1, MAS1L, AL662873.1, PRR3, GNL1, DDR1, LINC02571, ENSG00000225851, AIF1, ENSG00000289637, RPS10, RPS10-NUDT3, RNVU1-33, TFGP1, ENSG00000213461, SLC22A7,
HSP90AB1, CYP39A1, SLC25A27, MEP1A, CYP2AC1P, GSTA2, RN7SL244P, ENSG00000228231, ENSG00000289911, SCAT8, ENSG00000218834, MIR30A, KCNQ5-AS1, IBTK, SYNCRIP, ENSG00000271793, RN7SL643P, ENSG00000228124, GPR63, MIR2113HG, RNU6-653P, FEM1AP3, LOC124901497, ENSG00000288916, LINC02541,
ENSG00000289198, RWDD1, ENSG00000289304, PLN, FAM184A, GJA1, ENSG00000219784, RNU2-8P, TPD52L1, RPL17P23, THEMIS, ARG1, CCN2, LINC01013, SGK1, RNA5SP218, ENSG00000290029, PDE7B-AS1, ENSG00000237499, LOC102723690, ENSG00000229017, PLAGL1, ENSG00000236591, RAET1E-AS1, CCDC170,
SYNE1, AL355297.2, MIR4466, TMEM181, TCP1, LOC112267977, SFT2D1, ENSG00000234647, AL606970.1, TBP, AC073316.2, AP5Z1, ENSG00000290091, ENSG00000290835, AC004879.1, LOC100419641, TAS2R2, EEF1A1P26, CRPPA, ENSG00000234513, ENSG00000231328, ENSG00000290025, SKAP2, AC007349.2, PSMA2,
MRPL32, ENSG00000256646, GCK, SEPTIN7P2, ENSG00000291208, AC023669.2, AC004830.2, SEC61G, VN1R32P, ENSG00000225209, TBL2, ENSG00000287488, ENSG00000229436, DDX43P3, AC007566.1, BET1, ENSG00000231170, ZCWPW1, MEPCE, TRIP6, MIR6875, CUX1, RNU6-1136P, ENSG00000236848, ENSG00000289956,
DNAJC2, LOC105375440, LOC107986837, ENSG00000279086, ING3, AC000372.1, LOC101928357, SND1, ENSG00000240790, SMO, AHCYL2, COPG2, AC234644.2, AKR1B10, ENSG00000271414, RNA5SP247, MRPS33, AGK-DT, PRSS37, OR2F2, DNAJB6, MCPH1, MCPH1-DT, ENSG00000233531, LOC102725080,
AC011586.1, MTUS1, ASAH1, ENSG00000245281, LPL, AC107373.3, ADRA1A, ESCO2, PBK, EXTL3-AS1, RNA5SP264, AC137579.2, BRF2, AC087362.1, ENSG00000253665, TCIM, ENSG00000289853, AC113133.1, MIR486-1, MIR486-2, POLB, FNTA, ENSG00000253198, PXDNL, CHCHD7,
UBXN2B, ENSG00000250031, ENSG00000254103, AC091173.1, RN7SKP135, LINC00251, LOC107986951, LACTB2, XKR9, ENSG00000285579, RPL7, AC013509.1, ENSG00000276673, PKIA-AS1, ZC2HC1A, ENSG00000286675, PARAIL, CALB1, ENSG00000254182, AC087439.2, CFAP418, CFAP418-AS1, YWHAZ, ENSG00000253633, RPL5P24,
RPS6P9, RIMS2, RNU7-84P, TRHR, SLC30A8, MAL2-AS1, ZHX1-C8orf76, ZHX1, ENSG00000253111, ENSG00000254275, ENSG00000200304, DOCK8-AS1, KANK1, ENSG00000229875, RFX3, RCL1, ENSG00000212829, RNU2-47P, LURAP1L-AS1, AL157937.1, AC017067.1, ENSG00000279256, ENSG00000229834, NFX1, ENSG00000291061,
ARMC8P1, RN7SL726P, TMC1, GCNT1, AGTPBP1, AL161447.2, ISCA1, ENSG00000229288, SPIN1, LOC101927847, NOL8, OGN, ERCC6L2-AS1, ERCC6L2, SLC35D2, ZNF367, ENSG00000236763, ENSG00000223615, ENSG00000225531, PALM2AKAP2, LPAR1, DNAJC25, DNAJC25-GNG10, LRRC37A5P, POLE3,
C9orf43, TRIM32, ASTN2, TRUB2, COQ4, URM1, DOLPP1, AL592211.2, PTPA, AL161785.2, AL358781.1, RN7SL328P, SNORD36B, SNORD24, AL669970.2, CR392000.2, SEC16A, SNHG7, SNORA17A, ENSG00000281808, PHPT1, ENSG00000288873, SLC34A3, TBL1X, AC003666.1,
ENSG00000231211, ENSG00000288817, TRAPPC2, ACE2, PCYT1B, H2AL1MP, NYX, MIR8088, SNORA11G, SPIN2B, AL022157.1, HEPH, ENSG00000231356, RNU6-394P, RNU2-68P, RTL3, Z83818.2, ENSG00000275320, ENSG00000270813, GLA, HNRNPH2, TSC22D3, LOC105373314, SLC6A14P1, MCTS1,
RBMX2, ETDC, MIR934, EOLA2, ENSG00000114374, TXLNGY, EIF1AY, TTTY10, CCNL2, MRPL20-AS1, CDK11B, FO704657.1, CDK11A, ENSG00000227775, CALML6, TMEM52, PRKCZ, WRAP73, CEP104, DFFB, EIF2S3P1, ENO1, ENO1-AS1, RNA5SP40, FBXO2,
FBXO44, TNFRSF8, DHRS3, AC254633.1, ENSG00000288927, PADI4, UBR4, EMC1-AS1, MRTO4, EMC1, RNF186, AL139254.3, SH2D5, AL663074.1, HNRNPR, HMGCL, ZPLD2P, ENSG00000289452, TRNP1, AGO1, ENSG00000284623, ENSG00000231296, CFAP144, ARTN, DPH2,
DMAP1, PLK3, DYNLT4, BTBD19, ENSG00000290041, MAST2, COX7BP4, LRRC41, UQCRH, EFCAB14-AS1, FAF1, ENSG00000290102, LINC01562, AL050343.2, RN7SL788P, GPX7, ENSG00000233664, RNU2-30P, SCP2, ITGB3BP, EFCAB7, RNU7-80P, ZRANB2-DT, RABGGTB, SNORD45C,
DNAJB4, AC103591.3, ENSG00000213561, RNA5SP22, PRKACB, SPATA1, GNG5, CTBS, ENSG00000284882, LPAR3, LMO4, ENSG00000234518, EVI5, RN7SKP123, TMED5, CCDC18, DNTTIP2, MTCO3P21, ENSG00000234099, MTND3P21, ALG14, FRRS1, AGL, SLC35A3, AC118553.1,
ENSG00000283761, TRMT13, SASS6, CLCC1, WDR47, SLC16A1, PHTF1, SLC22A15, REG4, RNVU1-14, AC245014.3, LIX1L-AS1, RBM8A, ENSG00000280778, MRPS21, RPRD2, TARS2, GABPB2, LYSMD1, ENSG00000163156, SELENBP1, TUFT1, AL365436.2, MIR554, SNX27,
S100A2, SNAPIN, KCNN3, LENEP, SLC50A1, GON4L, SYT11, RIT1, ARHGEF2-AS1, TSACC, CCT3, MEF2D, NAXE, HDGF, ENSG00000236257, IFI16, RPL27P2, ENSG00000279430, COPA, NCSTN, CD84, B4GALT3, ATF6, ATF6-DT, MGST3,
ENSG00000234142, MPC2, DCAF6, ENSG00000227722, LINC00626, BLZF1, NME7, KIFAP3, FMO1, C1orf105, PIGC, RC3H1, RC3H1-DT, CACYBP, LOC105371622, C1orf220, ENSG00000232750, ENSG00000289099, AL359081.1, GLRX2, ENSG00000232824, RBBP5, ELK4, C1orf116, YOD1,
C4BPAP2, ENSG00000203709, ENSG00000289071, AL022397.1, HHAT, ENSG00000226986, AC092017.4, LINC00467, ENSG00000287033, LINC02608, PACC1, ENSG00000235182, PROX1-AS1, TGFB2-OT1, ENSG00000228536, SLC30A10, MIA3, WDR26, LEFTY3P, EPHX1, ACBD3, CTSBP1, ZNF678, LOC105373289, AL360006.1,
COA6, COA6-AS1, ENSG00000289377, ENSG00000258082, TBCE, LOC124904559, GNG4, RPL23AP20, AKT3, RNU6-999P, RPL7AP82, ENSG00000271701, AL355303.1, TASOR2, ENSG00000227175, ENSG00000234961, NSUN6, MLLT10, SKIDA1, ENSG00000279631, AL158211.3, LINC00836, ACBD5, AL160291.1, RAB18,
AL353796.1, MTPAP, HMGB1P7, ITGB1-DT, RNU7-77P, ENSG00000226113, MAPK8, AC060234.3, DKK1, PRKG1-AS1, LOC105378305, CISD1, UBE2D1, CDK1, ENSG00000289834, ARID5B, JMJD1C, TACR2, RPL5P26, LINC02622, ANAPC16, DNAJB12, BMS1P4-AGAP5, GLUD1P3, BMS1P4,
ENSG00000290737, ADK, VDAC2, LINC00858, GRID1-AS2, AL844892.2, ATAD1, RNLS, FAS, ACTA2, LINC02653, CPEB3, MARCHF5, CYP2C18, HPS1, HPS1-AS1, ENSG00000289758, ARMH3, CALHM3, CFAP43, AL731574.1, MIR548E, CASP7, AC016042.1, FAM204A,
PRLHR, FGFR2, AL589787.2, MKI67, AL162274.1, BET1L, RIC8A, SIRT3, PSMD13, LRRC56, CTSD, AC068580.1, ENSG00000250644, STIM1, STIM1-AS1, AC090587.2, OR51A9P, OR51P1P, OR51B2, TRIM3, ARFIP2, TIMM10B, ENSG00000283977, OR2AG2, AC107884.2,
AMPD3, RNF141, IRAG1-AS1, ENSG00000254680, PTH, RPL36AP37, AC090099.2, ENSG00000255138, ENSG00000254966, AC107882.1, ENSG00000254819, RNA5SP339, METTL15, PRRG4, ENSG00000254562, LOC100419712, ALKBH3-AS1, AC087521.3, AC044839.2, PEX16, ZNF408, ARHGAP1, PSMC3, NUP160, OR9G2P,
RN7SKP259, LPXN, ENSG00000255139, OSBP, ENSG00000255331, AP000777.2, ENSG00000279246, CPSF7, SDHAF2, ENSG00000256591, SAXO4, AP003064.2, MIR6747, PLAAT4, ATL3, FERMT3, VPS51, SLC25A45, MAP3K11, PCNX3, RNU1-84P, ENSG00000256349, CCS, CCDC87, RBM14,
RBM14-RBM4, RPS6KB2, ANAPC15, ARAP1-AS2, FCHSD2, PLEKHB1, C2CD3, AP001085.1, MIR548AL, AP001972.2, GAB2, MIR6755, ENSG00000255187, SCARNA9, ENSG00000273885, ENSG00000275146, ENSG00000250519, TMEM123, TMEM123-DT, ENSG00000255469, MTCO1P15, RNU6-277P, ASS1P13, CUL5, AP003307.1,
ATM, ENSG00000254798, ZC3H12C, ARHGAP20, CRYAB, SMIM35, UBE4A, AP001267.4, AP004609.1, H2AX, DPAGT1, ENSG00000289553, MIR100HG, ZBTB44, ENSG00000255155, RNU6ATAC12P, SLC6A12, CCDC77, LOC105369595, ENSG00000289105, KCNA1, AC005906.2, GAPDH, C12orf57, RNU7-1,
U47924.2, PEX5, AC018653.1, APOBEC1, CLEC4C, NECAP1, ENSG00000279865, POU5F1P3, ZNF705A, ENSG00000256720, TAS2R50, ENSG00000255790, GPR19, APOLD1, ATF7IP, SMCO3, AEBP2, LINC02909, FAM133GP, SSPN-AS1, FGFR1OP2, C12orf71, MRPS35, ENSG00000256377, AC009318.2,
BICD1, BICD1-AS1, YARS2, AC087588.3, ASS1P14, ENSG00000271508, SLC38A2, AC025031.4, RPAP3, ENSG00000257433, HDAC7, AC121338.1, PFKM, AC074029.3, OR8T1P, KANSL2, MIR1293, RPL26P33, ENSG00000257402, CSAD, ZNF740, PCBP2, NCKAP1L, ENSG00000290813, MMP19,
RPS26, AC034102.3, PA2G4, AC073896.5, ATP5F1B, SNORD59A, NACA, INHBE, B4GALNT1, CTDSP2, ENSG00000290896, ENSG00000255866, SAXO6, NUP107, LOC100507250, MYRFL, LINC02445, ENSG00000258044, METTL25, CCDC59, DUSP6, AC010201.3, LOC124903074, ENSG00000288102, DCN,
SOCS2, SOCS2-AS1, PLXNC1, AC073655.3, ENSG00000236349, LTA4H, ENSG00000275971, APPL2, AC011595.2, AC126177.3, ACACB, KCTD10, FAM222A, GPN3, FAM216A, VPS29, RAD9B, ENSG00000278993, SH2B3, BRAP, ACAD10, RBM19, SPRING1, RNF10, LOC128071547,
CABP1, OASL2P, TIALD, ZCCHC8, AC127002.2, OGFOD2, ABCB9, ENSG00000256028, MTRFR, ENSG00000279931, RNU6-927P, ENSG00000279650, ADGRD1, EP400P1, ENSG00000280311, ZNF891, ZNF10, ENSG00000256825, IFT88, LOC105370103, LINC00539, ENSG00000236953, SLC46A3, NBEA, MAB21L1,
PROSER1, NHLRC3, ENSG00000215483, NRAD1, ENSG00000226519, SMIM2-AS1, COG3, EBPL, RNASEH2B, WDFY2, NEK5, MIR759, ENSG00000275071, TDRD3, AL354810.1, HNRNPA3P5, ENSG00000234767, ENSG00000227952, ENSG00000251715, AL353660.1, LOC780529, ENSG00000236240, LINC00396, PARP2, AL355075.4,
RPPH1, PNP, AL161668.4, MIR6717, SLC7A7, CDH24, TINF2, ENSG00000289979, PRKD1, ENSG00000287142, ENSG00000259022, RALGAPA1, PAX9, FOXA1, TTC6, LOC112268136, LOC100422334, LOC105370460, LRFN5, ENSG00000258509, RRAGAP1, KLHDC2, NEMF, RN7SL3, MIR6076,
VCPKMT, DMAC2L, ENSG00000258711, LGALS3, AL355073.1, LINC02284, AP5M1, EXOC5, ENSG00000258650, ENSG00000258563, PPP1R36, PLEKHG3, SPTB, AL391261.2, GARIN2, AL133313.1, ENSG00000289844, GPATCH2L, AHSA1, VIPAS39, SPTLC2, ENSG00000205579, ENSG00000258826, FOXN3-AS2, PPP4R3A,
DDX24, IFI27L1, SERPINA10, WARS1, WDR25, SNORD113-4, ENSG00000225746, PPP2R5C, ENSG00000289862, EXOC3L4, TEDC1, IGHV3-75, CYFIP1, ENSG00000260232, NSMCE3, AC010809.3, ZNF770, BMF, EXD1, CHP1, ZNF106, SHF, AC051619.8, SLC30A4, ENSG00000286947,
COPS2, ENSG00000259467, ENSG00000279665, AC066613.1, ENSG00000259632, ATOSA, WDR72, MINDY2, MINDY2-DT, ENSG00000259393, GCNT3, ENSG00000286457, ENSG00000259370, AC079328.2, RPS27L, AC007950.2, HERC1, SNAPC5, MIR4512, ZWILCH, RPL4, AAGAB, IQCH, ENSG00000245750, MIR629,
MYO9A, SENP8, ADPGK, ADPGK-AS1, STRA6, PPCDC, SNX33, ENSG00000278991, MTHFS, AC015871.7, ST20-MTHFS, ENSG00000288604, BCL2A1, MIR549A, ENSG00000277782, AC103858.2, SNHG21, AC105339.6, ENSG00000259489, ENSG00000259699, ARPIN, ARPIN-AP3S2, ZNF710-AS1, U7, AC021422.1,
ENSG00000272888, TUBAP12, LYSMD4, OR4F13P, RAB11FIP3, WDR24, METRN, CIAO3, UQCC4, ABCA3, ABCA17P, UBN1, CARHSP1, LITAFD, USP7, AC087190.2, ENSG00000289023, TNP2, AC010654.1, BMERB1, AC130651.1, COQ7, COQ7-DT, AC005632.3, PLK1,
KDM8, IL21R-AS1, XPO6, SH2B1, ENSG00000290680, AC009133.4, AC093512.1, ZNF771, ENSG00000260113, SETD1A, AC135048.3, ZNF668, ZNF646, ARMC5, AC026471.1, ENSG00000261461, CYLD-AS1, LOC102723323, LOC107984901, CHD9, ENSG00000280027, MT2A, POLR2C, NOL3, HSD11B2,
AC009061.1, AC027682.4, NRN1L, AC009137.1, UTP4, RNU7-90P, AC079414.3, ENSG00000289733, COTL1, MIR5093, AC093519.2, LOC101928682, ZC3H18, ENSG00000289151, MVD, SNAI3-AS1, CDK10, LINC02166, VPS9D1, RPH3AL, ENSG00000262294, AC087392.3, ENSG00000280408, WDR81, AC090617.1,
PAFAH1B1, AC027796.1, PSMB6, RN7SL784P, AC004771.2, C1QBP, ASGR1, GABARAP, TMEM102, CHRNB1, CYB5D1, NAA38, MIR4521, ENSG00000278944, RPS27AP1, AC005291.2, MYH13, MYH8, LINC02090, FLII, SHMT1, AKAP10, RNU6-1057P, LINC03146, AC061975.7,
RPL23A, SNORD42B, FAM222B, ENSG00000264031, ATAD5, RPS17P3, ADAP2, AC138207.4, AC015911.2, ENSG00000275839, SOCS7, MIR4734, AC006449.6, ORMDL3, LRRC3C, AC090844.2, MIR6884, CASC3, KRT25, HSPB9, STAT3, LINC00671, RPL27, LINC00910, KIF18B,
ENSG00000267334, NMT1, DCAKD, ACBD4, AC018521.6, CALCOCO2, ENSG00000248278, LOC105371824, MIR142, MTMR4, ENSG00000289147, RNU1-108P, TRIM37, LOC124904039, ENSG00000278863, MIR21, RNFT1, RNFT1-DT, LOC100996660, AC025048.7, LOC107984970, ENSG00000266943, LINC01999, MRC2, ENSG00000279713,
CYB561, GH2, SNORD104, SNHG25, SNORA50C, ENSG00000281311, TEX2, ENSG00000289587, PSMD12, RN7SL622P, ENSG00000230258, RECQL5, SAP30BP, AC087289.5, TRIM47, PRPSAP1, MFSD11, SRSF2, MIR636, ENSG00000267737, LOC100419624, ENSG00000289922, AC100791.2, AC100791.3, BAHCC1,
ENSG00000266445, LINC01925, AP005136.3, MIR6718, MIR3976HG, AP001094.1, MTCL1, GACAT2, VAPA, AC006238.1, AP005131.3, TTC39C, AC007922.2, ENSG00000271238, AC016382.1, GALNT1, KIAA1328, SETBP1, SETBP1-DT, SIGLEC15, AC016866.2, AC100778.1, AC100778.4, MBD1, ENSG00000280098,
LINC01929, WDR7, AC090236.2, MALT1, MALT1-AS1, AC040963.1, AC064801.1, AC022726.2, KDSR, LINC01909, PTGR3, AC021506.1, PARD6G-AS1, BSG, ENSG00000267751, TMEM259, RNU6-2, AC005256.1, TIMM13, AC092068.3, ZNF77, HMG20B, ZFR2, YJU2, ENSG00000280247,
AC011498.1, ENSG00000290068, SAFB2, SAFB, CAPS, AC104532.2, PNPLA6, XAB2, PET100, ENSG00000268400, MBD3L1, AC008734.2, ZNF699, ZNF266, ENSG00000287275, ZNF121, ZNF561-AS1, C19orf38, MIR6886, ZNF20, ENSG00000196826, ZNF564, GCDH, FARSA, TRMT1,
C19orf53, AC008686.1, DDX39A, AC004257.1, OR10H4, PGLS, PGLS-DT, ARRDC2, FKBP8, ENSG00000267383, ENSG00000269779, POP4, PEPD, ENSG00000270281, LINC01531, NPHS1, AC092295.1, ZNF260, ZNF383, AC093227.1, PSMD8, EID2B, AC011500.3, C19orf47, PAFAH1B3,
PRR19, PSG10P, ZNF233, TOMM40, ENSG00000267282, ENSG00000267348, GIPR, LOC93429, IGFL2-AS1, NAPA, RNU6-317P, SCAF1, JOSD2, MIR643, ZNF331, MIR521-2, AC008735.4, ZNF581, ZNF460, ZNF460-AS1, ZNF256, ZBTB45, MZF1, RPL23AP79, AC092617.1,
ENSG00000225642, RRM2, ROCK2, AC099344.2, AC009411.1, AC012506.2, AC009228.1, KIF3C, ADGRF3, PREB, SUPT7L, SLC4A1AP, SLC30A6, SLC30A6-DT, ENSG00000229816, NDUFAF7, CEBPZ, PRKD3, LINC03063, AC009229.3, ATL2, ENSG00000227028, SLC8A1, ENSG00000288992, BCYRN1,
ENSG00000234690, ENSG00000115239, GPR75, ENSG00000241114, ACYP2, ENSG00000289065, ENSG00000233723, PUS10, PEX13, LOC100422418, CCT4, AC092567.1, DBIL5P2, ENSG00000226756, RPL11P1, AC007403.1, LINC01812, GKN1, ALMS1P1, ENSG00000234521, TTC31, CCDC142, DNAH6, MRPL35, SMYD1,
EIF2AK3-DT, IGKV5-2, SLC2AXP1, ANKRD33BP1, LOC105373496, RFX8, ENSG00000281162, AC007271.1, IL33R, ENSG00000234177, AC012360.2, ENSG00000236877, AC108463.3, ENSG00000231747, SLC35F5, AC073409.2, CNTNAP5, CNTNAP5-DT, CYP27C1, MTCO1P7, PLEKHB2, MTCO1P18, HNMT, TEX41, AC009480.1,
NMI, RIF1, GALNT13, ENSG00000228837, ACVR1, UPP2-IT1, ENSG00000231675, COBLL1, AC019197.1, SCN9A, LOC124900531, ENSG00000228507, ENSG00000234061, DLX1, ENSG00000232555, LNPK, AC079305.1, ENSG00000213962, RBM45, ENSG00000213126, CWC22, UBE2E3, ENSG00000236153, ENSG00000225406, ZC3H15,
GLS, ENSG00000229023, AC013401.1, CCDC150, COQ10B, ORC2, ENSG00000183308, CASP8, MTCO3P16, MTND4LP16, MTND4P29, CARF, NBEAL1, AC007879.5, CCNYL1, IDH1, PIKFYVE, MYL1, CPS1-IT1, ENSG00000229754, TTLL4, ZFAND2B, ABCB6, DNAJB2, ENSG00000235610,
DOCK10, SLC19A3, ENSG00000230385, PTMA, COPS7B, AC112721.2, UBE2F, UBE2F-SCLY, PER2, AC012485.2, MTERF4, ENSG00000289253, FARP2, ENSG00000235151, ENSG00000289556, SCRT2, ENSG00000270299, NSFL1C, ADISSP, AL121890.5, LRRN4, ENSG00000233402, TMX4, ENSG00000229766, ENSG00000236811,
MACROD2-AS1, OTOR, BFSP1, SNX5, MGME1, RPL24P2, GSTM3P1, AL121894.2, TM9SF4, MIR1825, GGT7, GSS, RNA5SP483, AL035420.3, TLDC2, BLCAP, SNHG35, AL035665.2, ENSG00000226243, ENSG00000289172, RNU6ATAC38P, ACOT8, ZSWIM3, ZSWIM1, PLTP,
ZNF335, ENSG00000184617, ENSG00000289848, ENSG00000234967, PEDS1-UBE2V1, PEDS1, RPL29P35, ZNF217, AURKA, CSTF1, PCK1, ZNF831, ENSG00000228340, ENSG00000276627, MTG2, ADRM1, AL499627.1, AL450469.1, ENSG00000277496, RTEL1-TNFRSF6B, RTEL1, PRPF6, SOX18, MYT1, ABCC13,
LOC105372738, MIR155, MAP3K7CL, DONSON, ENSG00000159216, ENSG00000289221, ENSG00000223741, ENSG00000279365, ENSG00000205622, MX1, AP001615.1, ABCG1, TMEM97P1, FTCD, MCM3AP, YBEY, PCNT, MIR3198-1, UFD1, CDC45, MED15, THAP7, THAP7-AS1, LRRC74B, ENSG00000206145,
ENSG00000290799, MAPK1, IGLV10-54, IGLV9-49, LOC124900476, SUSD2, ENSG00000231466, Z93930.3, NF2, MTFP1, LOC105372990, EIF4ENIF1, AL096701.4, ENSG00000227813, MTCO2P20, MTCO1P20, MYH9, ENSG00000100101, NOL12, CBX6, ENSG00000261202, ENSG00000227413, TTLL1, TRMU, TBC1D22A,
TRCR1, RN7SKP252, TUBGCP6, ENSG00000288871, MAPK12, IL5RA, ITPR1, BHLHE40-AS1, RPUSD3, AC018809.2, GHRLOS, ENSG00000276678, ENSG00000288952, RNU6-377P, MKRN2, IQSEC1, RBSN, ENSG00000289750, TBC1D5, RAB5A, UBE2E2-DT, NR1D2, LINC00692, OSBPL10-AS1, GPD1L,
CLASP2, DLEC1, RPL5P10, MRPS31P1, ENSG00000232354, ZNF660, ENSG00000186448, ENSG00000233509, ENSG00000232455, CCR3, NBEAL2, CDC25A, P4HTM, LOC124909376, QRICH1, DCAF1, GRM2, ABHD14B, ACY1, DCP1A, TASOR, ARF4, ENSG00000272146, DENND6A, DENND6A-DT,
PRICKLE2, ADAMTS9-AS1, FRMD4B, AC134508.2, ENSG00000242960, GBE1, LINC02070, RNU6-511P, RCC2P5, FILIP1L, NIT2, ZBTB11, ZBTB11-AS1, CIP2A, TRAT1, PHLDB2, CCDC80, USF3, TIMMDC1, ENSG00000272662, RPL10P7, GSK3B-DT, GPR156, HCLS1, EAF2,
IQCB1, PARP9, DTX3L, PDIA5, DNAJC13, SRPRB, AC080128.2, HMGN1P9, AC096992.2, SOX14, RNF7, ENSG00000285558, ATR, RPL8P3, AC093001.2, ENSG00000239408, AADACP1, AC117394.2, ENSG00000289885, ENSG00000243518, SLC33A1, ENSG00000284952, LOC105374174, TIPARP, AC092944.3,
RPS12P7, GFM1, KPNA4, KRT8P12, LINC01322, AC026353.1, RPL21P43, AC092954.1, AC092954.2, MECOM, MTCO1P58, LOC105374235, RNA5SP148, AC092939.1, TTC14, TTC14-DT, LINC03184, SOX2-OT, YEATS2, ABCC5, ALG3, EEF1AKMT4, EEF1AKMT4-ECE2, MAP3K13, ADIPOQ,
RTP4, AC092941.1, AC092941.2, FGF12, LINC02026, GP5, ENSG00000229325, MIR570, LOC105374308, AC128709.3, RUBCN, SLC49A3, ZFYVE28, CFAP99, ENSG00000251229, MIR4798, ENSG00000279379, TBC1D19, WDR19, ENSG00000249207, RBM47, GABRA2, COMMD8, LOC107986277, CNGA1,
SLAIN2, AC093857.1, RNU2-40P, ENSG00000251101, UGT2B4, UGT2A3P7, SMR3B, ANKRD17, AFM, CXCL8, ENSG00000250339, RCHY1, THAP6, ENSG00000249278, RNU6-1187P, AC092674.1, LIN54, PLAC8, GPAT3, AC104063.1, ENSG00000284968, SCPPPQ1, HERC6, SMARCAD1, SMARCAD1-DT,
ENSG00000241103, RNU6-1059P, STPG2-AS1, SLC9B1, HADH, CYP2U1-AS1, CFI, ENSG00000285330, LINC02945, AP1AR, ENSG00000260526, TUBAP10, LINC03140, NDUFC1, NAA15, USP38, USP38-DT, AC097658.2, LOC100419356, ENSG00000273621, LSM6, SH3D19, FHIP1A, FHIP1A-DT, LOC105377489,
FBXW7, PPID, TMEM192, PALLD, ENSG00000251171, NEK1, LINC02275, ENSG00000249943, AC084741.1, CLDN22, FBLP1, ENSG00000250726, ENSG00000248517, ENSG00000279460, KLKB1, ENSG00000249539, NKD2, LOC124901165, ENSG00000250529, ENSG00000278874, LOC646012, LINC02241, CDH6, SUB1, ENSG00000288579,
DNAJC21, SLC1A3, LIFR-AS1, TTC33, ENSG00000286656, ENSG00000289206, ENSG00000251131, ENSG00000287540, ENSG00000249069, SNX18, ENSG00000287367, AC106822.1, ENSG00000276214, MIR582, ENSG00000276233, ENSG00000279985, RNU6-661P, PPWD1, MAST4, ENSG00000248884, AC093523.1, TNPO1, HMGCR, AC008897.2, ENSG00000242198,
ENSG00000249372, JMY, LOC124901013, VCAN, ARB2A, SLF1, KIAA0825, AC025766.1, CHD1, LOC100289230, SLCO6A1, GIN1, PPIP5K2, ENSG00000249433, LINCADL, ENSG00000250678, TNFAIP8, ENSG00000279860, CEP120, ENSG00000250080, AC011416.3, PPP2CA, MIR3661, ENSG00000272772, RNU6-1311P,
ENSG00000248616, CTNNA1, LRRTM2, SLC23A1, APBB3, SLC35A4, MIR6831, TMCO6, PCDHA7, PCDHA10, AC244517.4, DIAPH1-AS1, ENSG00000228737, NR3C1, ENSG00000213488, PPP2R2B, MYOZ3, SLC36A1, AC010476.2, RNU6-556P, TTC1, AC091820.2, PANK3, LCP2, FGF18,
STK10, STC2, AC008663.1, LINC01484, AC091393.2, RNF44, ENSG00000248996, GMCL2, HNRNPAB, ENSG00000289390, ZNF354B, TRIM41, MIR4638, ENSG00000230433, ENSG00000289842, GMDS-DT, MYLK4, PXDC1, ECI2, ECI2-DT, AL136309.4, LYRM4-AS1, LY86, AL031123.5, ENSG00000288860,
RREB1, AL139095.5, TXNDC5, BLOC1S5, BLOC1S5-TXNDC5, GCNT2, TMEM170B, LOC100130357, RANBP9, ENSG00000234261, ENSG00000232947, FAM8A1, ENSG00000286885, RPS12P12, LNC-LBCS, RNU6-150P, ENSG00000218512, KIAA0319, AL133268.3, RPL21P68, SLC17A1, H2AC10P, H2BC10, ENSG00000290789, BTN3A1,
ZNF322, ENSG00000220758, ZNF165, AL121944.1, ENSG00000219891, OR2J3, TRIM39, TRIM39-RPP21, MRPS18B, HCG20, ENSG00000256851, CLIC1, CFB, CUTA, MIR5004, LINC01016, GRM4, PPARD, DPRXP2, CDKN1A, DINOL, GLO1, RNU6-643P, TFEB, TOMM6,
C6orf132, TRERF1, CUL7, TJAP1, GTPBP2, EXOSC8P1, SUPT3H, ENSG00000164393, PKHD1-AS1, ENSG00000218143, TINAG, PTP4A1, AL135905.1, LOC128125822, ENSG00000218890, RNU6-411P, MIR4282, SLC17A5, CDC50A, ENSG00000217680, ORC3, RARS2, PM20D2, GABRR2, ENSG00000224944,
LOC124901507, ENSG00000288085, UFL1, ENSG00000233797, FBXL4, CCNC, ENSG00000218475, AL022067.1, ATG5, FOXO3, ENSG00000287044, SESN1, AMD1, REV3L, TRAF3IP2-AS1, Z99289.3, LOC105377953, RNA5SP213, ENSG00000234117, RNU6-214P, ENSG00000220326, PKIB, RNA5SP216, SMLR1, ENSG00000289262,
AL355881.1, ENSG00000220378, AHI1, AHI1-DT, MTFR2, IFNGR1, LOC124900217, REPS1, ENSG00000272446, ENSG00000287820, RN7SKP106, VTA1, NMBR, HIVEP2, ENSG00000232618, ENSG00000257065, STX11, EPM2A, AL023806.1, AL023806.2, RNA5SP222, STXBP5-AS1, ENSG00000216621, TIAM2, ENSG00000288910,
LOC100420839, AL627422.2, LINC02901, ENSG00000213536, ENSG00000216966, LINC01558, CTAGE13P, ENSG00000223485, AL078605.1, COX19, GPER1, MAD1L1, EIF3B, FBXL18, ACTB, RNU6-218P, C1GALT1, MIOS, ENSG00000272894, GLCCI1, ENSG00000233108, AC007128.2, SCIN, ETV1, SOSTDC1,
DNAH11, SNHG26, KLHL7, NUP42, ENSG00000234800, ENSG00000253552, HOXA11-AS, ENSG00000276496, ENSG00000277966, ENSG00000278592, PDE1C, LSM5, ENSG00000290087, TRG-AS1, RNU7-35P, NPC1L1, PPIA, PURB, AC004854.2, VOPP1, SNORA15, ENSG00000233918, ENSG00000289177, GTF2IRD1P1, ENSG00000223948,
RNA5SP232, CCL26, ENSG00000289059, AC074024.1, LOC100420647, ENSG00000289996, RPL7P30, ENSG00000227785, AC005009.1, ABCB1, STEAP2, STEAP2-AS1, CLDN12, ENSG00000273299, AC003092.1, TMEM130, PTCD1, CPSF4, ATP5MF, ATP5MF-PTCD1, TAF6, CNPY4, AC004917.1, CBLL1, CBLL1-AS1,
LSMEM1, TMEM168, ASB15, ENSG00000224897, ENSG00000289434, ENSG00000228700, ENSG00000275106, RNU1-72P, RPS15AP22, SLC35B4, AC083870.1, AC083862.3, PSMC1P3, CREB3L2, TBXAS1, OR9A4, CLCN1, ENSG00000236343, ENSG00000234565, LINC00689, AC245187.1, MSRA, ENSG00000260093, AC034111.2, ENSG00000236827,
AF131216.5, DEFB134, TRMT9B, AC106845.1, NEFM, LOC124901864, AC091185.1, RPLP1P9, CLU, INTS9, HMBOX1, SARAF, AC044849.1, WRN, PURG, NRG1, LINC03042, AC010857.1, ENSG00000253845, RPS20, SNORD54, ENSG00000253603, YTHDF3, ENSG00000270673, AC084082.1,
TRIM55, SGK3, EYA1, MSC, RDH10, LOC124901966, SLC10A5P1, WWP1, WWP1-AS1, NTAN1P2, AC090578.2, NBN, TRIQK, RBM12B, RBM12B-DT, RBM12B-AS1, TMEM67, AP003692.1, ERICH5, STK3, MIR4471, ENSG00000253395, NACA4P, ENSG00000253320, LRP12,
ENSG00000251003, SYBU, LOC100420746, MED30, ENSG00000244642, DEPTOR, ENSG00000245330, AC100872.2, SACK1A-AS1, NTAQ1, RNF139, RNF139-DT, LOC105375743, MIR7848, CHRAC1, AC103758.1, AC234917.1, VPS28, PPP1R16A, LOC124902108, AL353614.1, RN7SL25P, AL512643.1, ENSG00000278754, AL591222.1,
IFT74, PLAA, AQP7, AQP3, TRBV29OR9-2, ENSG00000288571, ABHD17B, C9orf85, LINC01504, RFK, AL162726.4, AL353752.2, SECISBP2, DIRAS2, AL158071.5, AUH, NINJ1, FBP1, HSD17B3-AS1, AL133477.3, XPA, HEMGN, RNU6-918P, NR4A3, STX17,
ENSG00000255145, TEX10, ENSG00000289079, FKTN-AS1, ENSG00000228143, RAD23B, ELP1, ABITRAM, PTPN3, ECPAS, AL135787.1, COL27A1, LINC00474, AL137024.1, GSN, MIR600, AL390774.2, RN7SL302P, ENSG00000229582, AL161731.1, STXBP1, TOR2A, EEIG1, DYNC2I2, TBC1D13

Transcription factor: MAFK (MAF bZIP transcription factor K)
